# positive regulation of protein processing in phagocytic vesicle

Organism: Gallus gallus
Source: Gene Ontology annotations
Aspect: biological process
Evidence codes: IEA electronic annotation

Any process that activates or increases the frequency, rate or extent of protein processing in phagocytic vesicle.

Genes annotated directly (2):
- GSN (gelsolin): involved in, IEA
- MYH9 (myosin, heavy chain 9, non-muscle): involved in, IEA

Identifier: GO:1903923
Synonyms: positive regulation of protein maturation by peptide bond cleavage in phagocytic vesicle; positive regulation of protein maturation by peptide bond cleavage in phagosome; positive regulation of protein maturation by peptide bond hydrolysis in phagocytic vesicle; positive regulation of protein maturation by peptide bond hydrolysis in phagosome; positive regulation of protein processing in phagosome; up regulation of protein maturation by peptide bond cleavage in phagocytic vesicle
Parent terms: is a positive regulation of protein processing; is a regulation of protein processing in phagocytic vesicle
Regulates: positively regulates protein processing in phagocytic vesicle
